# clathrin heavy chain binding

Organism: Mus musculus
Source: Gene Ontology annotations
Aspect: molecular function
Evidence codes: IBA biological aspect of ancestor; IDA direct assay; IEA electronic annotation; IPI physical interaction; ISO sequence orthology; ISS sequence or structural similarity

Binding to a clathrin heavy chain.

Genes annotated directly (11):
- Lrp1 (low density lipoprotein receptor-related protein 1): enables, ISO; IEA
- Tom1 (target of myb1 trafficking protein): enables, ISS; IEA; ISO
- Snap91 (synaptosomal-associated protein 91): enables, IPI with UniProtKB:P11442 PMID:11102472; IBA; ISO; IEA
- Picalm (phosphatidylinositol binding clathrin assembly protein): enables, IBA; ISO
- Cemip (cell migration inducing protein, hyaluronan binding): enables, ISS; IEA; ISO
- Clta (clathrin light chain A): enables, IBA; ISO
- Plk2 (polo like kinase 2): enables, ISO
- Cltb (clathrin light chain B): enables, IBA
- Gpr107 (G protein-coupled receptor 107): enables, IDA PMID:24849652; IBA
- Dnajc6 (DnaJ heat shock protein family (Hsp40) member C6): enables, ISS
- Lmbrd1 (LMBR1 domain containing 1): enables, IDA PMID:24078630

Identifier: GO:0032050
Parent terms: is a clathrin binding
